# cervical cancer (part 2 of 3)

Organism: Rattus norvegicus
Source: Rat Genome Database disease ontology annotations
Evidence codes: ISO sequence orthology

A female reproductive organ cancer that is located in the cervix.

Genes annotated directly: ISO from ClinVar, continued:
Dnaja3, Cds1, Garre1, Slc12a8, Ptprm, Ermp1, Map7d2, Dhx35, Cyp4f39, Abhd18, Lypd5, Arnt, Strn4, Zfp354a, Ccdc9, Uck2, Agpat5, Casp14, Serp1, Umodl1, Gnai3, Idnk, Aim2, Meltf, Cox7a2l,
Hmga2, Mrc2, Ciao1, Grik3, Cog2, Zmiz1, Nr4a2, Ppp1r12a, Ube2k, Foxn3, Heatr5a, Pcmt1, Jak1, Sycp3, Pdcd10, Vwa3a, Ubn2, Lpin3, Ppp1r14c, Csk, Eme1, Cab39l, P4ha1, Ttc21a, Ttll5,
Mcoln3, Chrna10, Krt83, Elovl6, Syncrip, Fdft1, Rab42, Xrcc6, Pla1a, Virma, Macroh2a1, Znf773, Ctnna1, Meiob, Prdm10, Wdr81, Susd4, Muc16, Thnsl2, St8sia4, Mpdz, Cracd, Dapk1, Gbf1, Pnliprp2,
Htatip2, Drc4, Tmem216, Evi5, Osbpl9, Mllt3, Fam219a, B3glct, Prmt1, Arid3b, Usp28, Rsf1, Rhebl1, Ptpn4, Ivd, Slc30a6, Maco1, Atic, Marchf10, Parpbp, Ndufa10, Frzb, Eva1a, Acadm, Slc4a4,
Hltf, Vps37c, Dcun1d3, Pym1, Ttc27, Insig2, Utp11, Cntln, Ninj2, Cpxm1, Foxi1, Akr1b10, Ltap1, Trpm6, Tcf7l1, Six1, Ppif, Plcxd3, Rpl9, Ugp2, C1qbp, Rwdd4, Ascc3, Cd86, Dcaf6,
Xpo1, Larp1, Dyrk1b, Slc25a40, Mcoln1, Fam227a, Atp2b4, Tef, Abcb10, Eva1c, Slc37a2, Srpx, Sanbr, Csrnp2, Arhgap44, Aif1l, Ttyh1, Kctd16, Hnrnpu, Alkbh3, Ghr, Crcp, Vrk3, Irak1, C20h21orf58,
Rtcb, Ercc8, Sec22a, Shisa7, Rgl1, Chmp6, Nr4a1, Rpl10a, Nagpa, Yipf3, Dcun1d1, Ttf2, Akap13, Rftn1, Wsb1, Rabep2, Kcnh2, Cd2ap, Mapkapk2, Cdca2, Smc6, C1h9orf85, Snd1, Ist1, Bcl2l14,
Zyg11a, Rnf144b, Mdk, Zfta, Tdg, Aqp11, Jph2, Fancm, Scpep1, Mxi1, Gadd45g, Mcm4, Ccnyl1, Hsf1, Fuz, Khdc4, Slc15a4, Cd38, Pdk3, Lin9, Nipal2, Smarcd2, Snip1, Fam3c, Selenom,
Ublcp1, Gon4l, Snrpc, Ctu1, Dscam, Creb3l4, Bbs1, Incenp, Rnh1, Dkk3, Kndc1, Sugt1, Rpp30, Ppp1cc, Zbtb8os, Ido1, Mrs2, Tmem201, Ptgs1, Amot, Pdk2, Blcap, Med24, Stk25, Sin3a,
Prdm2, Mrpl48, Pinx1, Iqsec1, Zc3h6, Mcl1, Ptpa, Ate1, Iqank1, Med28, Kmt2d, Mogs, Znf235, Rbms2, Usp30, Mfn1, C10h17orf58, Stxbp1, Blvrb, Mindy2, E2f3, Top1mt, Epor, Kidins220, Trit1,
Pde11a, Dytn, Adgrl3, Tmem144, Vcpip1, Sash3, Lnx1, Srprb, Cand1, Pcolce, Pde6c, Rabl2, Fxyd5, Gna15, Iws1, Fam3b, Slc24a2, Nek7, Kif2c, Wdr7, Lzic, Pex5l, Aldh1l1, Hip1r, Poldip2,
Zfp317, Dedd, Rpa2, Agpat2, Nit2, Cdc37, Odr4, Xk, Clk2, Utp18, Hif1a, Dock11, Elapor2, Pcbp3, Plg, Slc25a18, Septin8, Kat8, Shc2, Zfp532, Rars2, Ubiad1, L1cam, Patj, Dpy30,
Copb2, Rabgap1, Ppp1r14b, Tcea2, Smchd1, Adgrg1, Il20, Acss1, Kntc1, Bdp1, Rasgrf1, Btk, Galnt6, Ankrd50, Ift43, Rcan2, Ctnnb1, Akr1b15, Gle1, Cdc73, Dicer1, Ace, Mtmr2, Ranbp10, Pi4ka,
Amt, Mbtps2, Cox7a1, Zmym5, Fbrs, Man2a2, Taok3, Grin2c, Nsd3, Trmt13, Eya2, Slc38a7, Emsy, Strn3, Top3a, Tdrd9, Wdr4, Cfap92, Stradb, Tfcp2, Siral2, Cnppd1, Ostf1, Pou2af1, Lyz2,
Zdhhc11, Ttc13, Uggt1, Rc3h1, Map3k3, Six4, Eno4, Arsk, Ildr1, Nlrc5, Coq7, Exoc2, Thumpd3, Smc5, Tmem141, Lmbr1, Cyb5b, Prdx4, Recql, Med13, Wac, Il15ra, Krt17, Brip1, Ap4m1,
Leo1, Uggt2, Trdmt1, Trim2, Aass, Smarcc1, Pkp2, Bltp3b, Rpl10, Rif1, Gramd2b, Trim9, Znf768, Sting1, Tnk2, Crem, Xirp1, Exosc2, Itgad, Usp39, Pstpip2, Tmpo, Ccser1, Ube4a, Stk36,
Taok1, Pirb, Iftap, Adamts2, Tars1, Kcnt1, Nr6a1, Il13ra1, Lrp1b, Bin2, Zc3h12b, Hdhd5, C8h3orf62, Smyd3, Capn15, Crebbp, Trappc10, Eif1b, Zc3h7b, Fut7, Zc3h7a, Mmp7, Itih2, Ehmt2, Tpd52l2,
Nectin4, Uqcrc1, Ptpn14, Snrpb2, C2cd5, Rps6ka2, Flvcr2, Selenbp1, Fnta, Dmxl1, Castor1, Pgap6, Thrb, Macrod1, Zmym2, Lrpprc, Mcm8, Mrps22, Cacna2d1, Yipf1, Lsmem1, Arhgef4, Cdk17, Zfp282, Cwc25,
Scube1, Ildr2, Calu, Zfx, Nsd1, Ube3d, Mest, Coq6, Cc2d1b, Ankrd13a, Phf8, Cmas, Pola1, Oc90, Col20a1, Sack1h, Adam12, Poln, Ap5m1, Igf2r, Wdr59, Fbxo25, Grik1, Epn2, Vasp,
Ckb, Cenpm, Wdr97, Ap4e1, Pid1, Usp33, Sgk1, Ppp3cb, Pcm1, Tanc1, Fam221a, Spib, Irag1, Msn, Rad21, Clec4b2, Immp1l, Minar1, Irx2, Tcaim, Saysd1, Rnf122, Alpk3, Lrrk1, Gnl3,
Wdfy4, Nudt2, Prxl2b, Zbtb41, Adgrl2, Dtx2, Gopc, Tab3, Rhpn1, Qki, Xylt2, Cep78, Gtf2ird1, Iba57, Map2k7, Psmd5, Nt5c, Ncoa1, Kdr, Tmem45a, Fmo4, Myo9a, Pclo, Fbxo28, Tesmin,
Ncbp3, Ilf2, Marchf3, Hspa4l, Cadps, Ppp6r3, Slc29a3, Nrf1, Fam8a1, Fer1l5, Aebp2, Mro, Bid, Flad1, Arnt2, St3gal4, Slc5a5, Apln, Gabrg2, Hdac10, Hsh2d, Ago2, Ankfy1, Podnl1, Accs,
Sccpdh, Kctd19, Mob2, Spata21, Cltb, Usp16, Psme3ip1, Elp4, Plat, Drc9, Eef1b2, Smarce1, Rbm25, Atraid, Col4a5, Megf6, Lats2, Trps1, Ssbp2, Tmem38b, Rap1gds1, Os9, Phkb, Krt222, Qtrt2,
Srebf1, Rab21, Fcf1, Kpnb1, Sema3g, Maged2, Nrip3, Stk24, Ppm1n, Dcun1d4, Nipbl, Lgals3bp, Coq3, Fastkd1, Pkd1l3, Gabbr1, Sos2, Aars1, Atg10, Morc3, Dazap1, Kctd3, Med21, Srrd, Pms1,
Hipk3, Lag3, Hcn3, Gdpd5, Phf6, Det1, Ube3a, Lrrc74b, Bend7, Rps25, Setx, Map3k13, Zc3h15, Fam81b, Slc44a5, Rasa3, Plcb3, Btc, Arhgef19, Qtrt1, Bub3, Pdzd4, Ehbp1l1, Col5a3, Spink5,
Hspa4, Nfx1, Slc25a10, Mlx, Tex10, Ripk3, Celf1, Rbl1, Tbc1d2, Lca5, Lyn, Gpr63, Gse1, Bcas3, Hrob, Ggcx, Kifc3, Afap1, Trim5, Siglec1, Mtor, Avpr1a, Capn1, Hnrnpul1, Zbtb48,
Idh2, Sh2d4b, Jag2, Nup85, Grid2, Etfb, Ube2r2, Ctsc, Adam9, Pcna, Cacnb2, Apip, Mrtfb, Map3k15, Ice1, Ndor1, Secisbp2, Ctnna3, Trpv1, Ubac2, Znf740, Sap130, Zfp37, Ankrd27, Tmem234,
Cfap46, Cdk14, Hgsnat, Ankrd13c, Fmnl2, Krt8, Chchd3, Lhpp, Mis18bp1, Abtb1, Csf1, Dido1, Impdh2, Traf4, Panx1, Ap1m1, Rpl26, Krt72, Supt6h, Sdccag8, Snx30, Atf5, Thsd7b, Fam20b, Fam234a,
Tmem8b, Ddx42, Cxxc1, Spem2, Prkcsh, Meis2, Lrrfip1, Cap2, Ppm1f, Golph3l, Prok2, Wdr54, Uroc1, Lzts1, Rad18, Phf19, Arb2a, Fam120c, Sap30, Myo5b, Trnau1ap, Tfip11, Adsl, Rpl41, Arhgap28,
Sbk1, Vsig2, Col7a1, Apc, Il1rapl1, Cdk11b, A3galt2, Gdi1, Rps6kb1, Mybl2, Lrrc40, Ttk, Tnpo1, Odad2, Cep152, Slc18b1, Cfap263, Dcaf15, Cplane2, Ric1, Kdm2b, Trabd2b, Csnk1g3, Cspp1, Tnpo2,
Aqp4, Rbm34, Fam204a, Cep85l, Mtmr6, Atad2, Gabpa, Bcl11a, Rasgef1a, Ints13, Dgcr6, Dgkb, Dennd1c, Nup155, Adck5, Slc16a4, Hsph1, Krt84, Dbr1, Dnajb1, Mmd2, Ttll12, Cbr4, Nfkb1, Rpsa,
Comp, Ephb2, Cul7, Ncam2, Mtfmt, Stab2, Retreg2, Prkci, Crppa, Ubxn8, Fam193b, Nin, Padi1, Pla2r1, Hectd4, Adam32, Vwa5a, Mindy3, Thbs1, Rbbp8, Tcirg1, Slc1a4, Kpna6, Tnrc18, Clmb,
Mthfd2, Gpr156, Stac, Rusc1, Fggy, Acp7, Fkbp15, Mapk7, Ldhb, Npm3, Spn, Ropn1l, Ccbe1, Ccna2, Nalf1, Marchf7, Ppfia4, Slc23a3, RT1-Ba, Zbtb3, Neto2, Mindy1, Tnrc6b, Rps18, Slc46a3,
Myo10, Irf1, Fxyd1, Nup214, Scn1b, Sae1, Dtx3, Homer3, Gpatch4, Syngr2, Fbxo9, Sec23ip, Col15a1, mt-Nd4, Cav3, Hmg20b, Tbc1d32, Lbp, Ly6g5c, Cnst, Pdcd5, Strada, Ranbp3, Tspan18, Pgm2,
Sidt1, Abca12, Abcb5, Kiaa1328, Tcerg1l, Slc12a1, Gpr161, Pdzd11, Ttc7a, Arhgdib, Snx17, Trem2, Cacna1e, Col2a1, Etfbkmt, Thra, Rims1, Slc35d4, Aagab, Smurf2, Rnf145, Sh2b1, Ltbp4, Rras2, Mtfr1l,
Lcor, Vrk2, Atp13a3, Spg21, Eef2kmt, Cpd, Entpd2, Tcp1, Ndrg2, Srsf10, Prim2, Dsc2, Nfam1, Arhgef16, Fam184b, Gcc2, Lipn, Supt3h, Zc3h12a, Slamf8, Fam117b, Cenpk, Tpm4, Clcn3, Mims2,
Cd40lg, Dnah14, Fchsd2, Nbr1, Exoc3, Naa15, Nom1, Kctd15, Fgfr1op2, Anp32b, Zdhhc20, Efcab6, Vegfa, Dok3, Smim14, Mical3, Pik3c3, Lrrc43, Rab3a, Cep192, Cmtm4, Dnajc3, Coro2a, Afg1l, Hdgfl2,
Folh1, Usp12, Cd9, Mcm3ap, Spmip10, Orc4, Agpat4, Plxna4, Ezh1, Ccdc159, Rtl4, Ctrc, Majin, Cyfip1, Cd101, Tmem263, Klhl3, Arl1, Plcb2, Ltn1, Slc4a7, Fgd5, Eif4ebp2, Nrp1, Ncbp1,
Erf, Phlda3, Tmem100, Il34, Adgrf1, Sulf1, Grip1, Mboat7, Ucp2, Sorbs3, Dpm1, Erap1, Ncmap, Slc9a5, Cyth3, Timm17a, Mgam, Mmadhc, Pfkp, Col9a3, Rnps1, Raf1, Naga, Atp5pb, Trim52,
Clint1, Semg1, Lrrcc1, Zfp11, Dync2i1, Slc13a3, Per2, Mbp, Cfap68, Sohlh1, Kgd4, B4galt5, Slc35b1, Flii, Glis1, Parp1, Eml4, Rpap1, Tufm, Spo11, Mirlet7bhg, Prickle1, Cop1, Gsdma, Impdh1,
Sub1, Tubb2a, Gmpr, Ppme1, Cdc45, Mthfsd, Ric3, Arfip2, Slc39a14, Drd3, Cops3, Pphln1, Rpl26l1, Epha10, Il12rb1, Bnc1, Pabir3, Haus6, Cfap74, Mapk14, Phc2, Pank1, Arhgef1, Mtap, Syap1,
Arhgef33, Osgin2, Agap3, Slc50a1, Pkn2, Gbp6, Atrx, Polrmt, Adamts12, Slc2a1, Pla2g15, Iqgap1, Ugcg, Ube3c, Ipo4, Tbccd1, Pdcd2, Mtrex, Dgkq, Psap, Uprt, Prom1, Atp13a1, Tmbim4, Ahcyl2,
Pde8b, Eif3f, Gzmf, Tmc1, Ythdc2, Sart3, Elavl2, Seh1l, Parp6, Sec24a, Plin4, Ddx52, Ptov1, Peli1, Il17ra, Il11ra1, Pdia6, Bles03, Nsd2, Ccdc33, Ppp4r3b, Fuca1, Cdh8, Lpin2, Pigu,
Naa35, Klhdc3, Nap1l1, Unc119, Surf1, Cast, Kitlg, Ccdc63, Tpte2, Slco3a1, Atp6v0d2, Ccdc14, Brsk2, Fam91a1, Ppp1r13l, Slc25a33, Mpp3, Rbm19, Kdm1a, Nmur1, Brd1, Pou2f1, Eno1, Dnajc21, Nmnat3,
Ccny, Tut4, Flot2, Rpp40, Usp20, Ppef1, Cdc23, Slc34a1, Gtf3c2, Cep112, Hpx, Phf20, Kat2b, Cic, Xrra1, Prmt5, Qser1, Ankle2, Tomm40, Polb, Slc35f6, Padi3, Antxr2, Egflam, Ybx1,
Igfbpl1, Tpm3, Hikeshi, Noxa1, Wdr6, Nudt16l1, Hnrnpll, Ube2c, Syt2, Slc35d3, Cpne1, Dhx33, Pcca, Atg101, Rcc2, Blnk, Lfng, Fsip1, Lamtor4, Osbpl5, Elapor1, Scamp1, Lias, Diaph2, Rec8,
Trpc4ap, Skic2, Rsbn1l, Gask1b, Cryzl1, Rufy3, Tra2a, Taf4b, Zmat1, Ppp3ca, Sap30bp, Sipa1l2, Abcd4, Gramd2a, Myo1d, Cenpe, Prdm1, Tmem26, Chmp4b, Plxdc1, Svep1, Srrm2, Pla2g4c, Arhgap32, Esf1,
Zfpm1, Smarca4, Chtop, Rictor, Mcc, Nemf, Dgat1, Fancl, Clcn2, Tmc2, Tpmt, Cnot11, Mark2, Cul4b, Fbxo34, Kank1, Znf568l-ps1, Stk33, Slc4a1ap, Ski, Wdr62, C17h6orf62, Sirt5, Numbl, Tex9,
Egfr, Cap1, C19h16orf46, Nup54, Rhot2, Gatad2b, Phtf2, Hspa12a, Nefm, Armc2, Atp6v1c1, Ankar, Pip4k2b, Plcd1, Lamb3, Thop1, Mst1r, Ubap2, Acly, Cdc27, Fktn, Abtb3, Pde4a, Kansl1, Ofd1,
Dot1l, Memo1, Farp1, Dennd4a, Syt10, Gps1, Stag2, Cbl, Fbxl20, Atp8b4, Sec23a, Slc41a3, Chid1, Comtd1, Fibp, RT1-Ha, Mccc2, Tead2, Shcbp1, RT1-DMa, Cgn, Col26a1, Arhgap27, Uhmk1, Ngef,
Tusc2, Dhrs4, Ergic2, Metap2, Zfp638, Slc25a36, Tefm, Kl, Ccdc40, Plekhh3, Inpp1, Tnrc6a, Catsper2, Atad3a, Inppl1, C1qtnf12, Usp19, Gtf2f2, Ints11, Dennd2b, Nelfcd, Flywch1, Scel, Cnbd1, Klf12,
Spire2, Cdhr4, Nudt7, Per1, Telo2, Col19a1, Adgrg2, Dennd6b, Nfasc, Nfkbid, Col9a1, Crtam, Mov10, Top3b, Ggnbp2, Pus7, Palm, Zfp715, Aida, Nek2, Capg, Tax1bp1, Sult1a1, Unc93b1, Ren,
Unc45b, Als2cl, Il18r1, Chic2, Shmt2, Nln, Plekha4, Hnrnpr, Ubash3a, Dnajc8, Tbc1d19, Mgll, Atp11c, Ccdc146, Gapdh, Nrdc, Btbd1, Egfl7, Hibadh, Kdm6b, Ric8a, Vps35l, Rbbp5, Ogfod3, Hspb1,
Trappc6b, Naxe, Ddhd2, Srek1, Rac1, Pgs1, Faslg, Lrrc31, Net1, Tspan11, Mtus1, Zscan12, Igf2bp1, Rilpl2, Rab2b, Cobll1, Alpl, Oas3, Il4i1, RT1-A2, Ttyh2, Emc4, Arhgap17, Pde3b, Nemp2,
Tjap1, Slc47a1, Rbsn, Acvr2a, Gapvd1, Dnah9, Mr1, Arl6ip1, Prkca, Kirrel2, Arhgap9, Aif1, Tcof1, Scamp2, Layn, Hes2, Lzts2, Rbm20, Afap1l2, Gtpbp4, Dhodh, Gcnt1, Casp9, Nisch, Dcaf12,
Scai, Atp6v0e2, Dnajc7, Acss2, Tmem231, Slc47a2, Trim11, Hcfc1r1, Zfp777, Vps13d, Cyb5r2, Tm9sf4, Kiaa1549, Bbs10, Epha6, Iqcn, Prtfdc1, Apoo, Bud23, Proz, Tbpl1, Ptprt, Zzef1, Chd9, Lmna,
Dpys, Aurkc, Adcy1, Dennd1b, Gnb2, Adprm, Rwdd2b, Dcbld2, Sgcd, Clk1, Chchd6, Pim1, Ttc32, Upp1, Itih4, Lrig1, Slc12a7, Tex30, Gin1, Rrbp1, Spire1, Cul3, Zbtb45, Tm9sf2, Iqgap2,
Nup43, G2e3, Tmem120b, Tctn3, Unc5b, Tspan4, Mill1, Mtmr11, Bzw1, Adarb1, Aqp7, Timm44, Ppargc1a, Prxl2c, Rgl3, Tmprss13, Adpgk, Ampd2, Wnt16, Asb2, Gtpbp2, Cd99, Selp, Exosc1, Rock1,
Ubac1, C4h2orf42, C19h1orf198, Rragc, Il3ra, Eif2b1, Rims2, Wdr70, Sgtb, Tacc2, Arhgef18, Cenpq, Slc29a4, Pde6b, Plekhh2, Laptm5, Pkd1l1, Taf11, Catsperg, Pitrm1, Adamts8, Srd5a3, Bltp2, Strbp, Nup62cl,
Gabrb2, Ifrd2, Plpbp, Cdc16, Ldlrad3, Grhl2, Hook2, Zwint, Aar2, Zfp612, Tspan14, Son, Cdh24, Satb2, Mphosph6, Ect2, Dio1, Vamp4, Atp9a, Tspan7, Eps8l2, Xkr6, Pafah1b1, Adgrg6, Trub1,
Mctp2, Abcc3, Pias4, Rpl13, Cluh, Apbb2, Gatc, Fam131c, Ikzf1, Htatsf1, Clec11a, Polr1a, Slc44a2, Or13a1, Myof, Lztr1, Krabd3, Gabpb1, Astn2, Galnt9, Ca10, Syt8, Ubxn2b, Agap1, Lrig2,
Tgfb1i1, Malt1, Huwe1, Psd3, Otud4, Mamdc4, Clstn3, Cenpp, Agpat3, Rnaset2, Kcnh8, Pon1, RT1-CE16, Stard3nl, Xbp1, Tyk2, Nlrp3, Dstyk, Phtf1, Exoc4, Sytl3, Isyna1, Prdm5, Fam50a, Foxj1,
Atg9a, Luzp2, Ube2e1, Avil, Asb9, Card10, Baiap3, Ankrd31, Ccdc66, Habp4, Syce1, Stk10, Bnipl, Tmem64, Hnrnpl, Atp10d, Ascc2, Fryl, Atg16l1, Tex2, Fndc3a, Raly, Myo7b, Kcnmb4, Amz1,
Il17rc, Fat4, Kif3b, Ltk, Hpse, Tle4, Cdk18, Dpp7, Melk, Asmt, Xaf1, Arc, Dock2, Snx4, Caps, Igfbp4, Ap1s1, Nudc, Tars2, Ankrd54, Tcf4, Tdrd1, Dmac2, Ahcyl1, Tnc,
Slc9a6, Hirip3, Skic8, Rin1, Gnptab, Pptc7, Rpl3, Klkb1, Stxbp3, Fbxw5, Nsmaf, Tollip, Azin2, Rmp64, Rb1cc1, Myl6, Hivep1, R3hdm2, Sgsm3, Scfd2, Bmp1, Chd4, Klhl17, Atf7ip2, Cse1l,
Ptpn1, Nubp1, Dpp9, Ola1, Arrdc1, Hsd17b12, Pkn1, Tchp, Sema4f, Ndel1, Golgb1, Add3, Zscan25, Slc36a2, Slc9a2, Klhl21, Itgb8, Cntnap3, Dhx38, Epas1, Nfat5, Klc4, Chuk, Spata6l, Ubr2,
Parvb, Ift140, Clasp1, Haus1, Ptpru, Gba1, Itga8, Numb, Eml5, Dpf1, Atad2b, Slc9a9, Tmem65, Kifbp, Klhl1, Hook3, Nck1, Cul2, Ccl17, Zc3hav1, Kif5b, Cyp4f1, Rbbp7, Calr, Vsig8,
Ahi1, Dop1b, Zfp641, Phf21b, Myo15b, Esrp1, Lgals3, Glod4, Gzmm, Dnd1, Vdac1, Flt1, Caskin2, Evpl, Hagh, Ddx60, Ell, Rbm11, Strc, Fem1c, Ibtk, Frem2, Slc23a2, Hgs, P2ry2,
Ift57, Calb1, Thumpd2, Ppil6, Wnt9a, Rabep1, Pa2g4, Lipk, Gli4, Polr3e, Pum3, Zfp438, Nop56, Slc22a15, Ssh3, Ppp6r1, Lypd6b, Lilrb4, Esr1, Trappc11, Cyp4f18, Rfc1, Atp6v1e1, Gabrr1, Brcc3,
Safb, Mmel1, Slc18a2, Atg9b, Lgi4, Rfx2, Wdr18, Odf2l, Zwilch, Traf2, Upf3b, Arhgap42, Plppr2, Tbc1d30, Ndufa8, Tmem161a, Hif3a, Card14, Als2, Git2, Rad23a, Zcchc2, Sorbs1, Sergef, Zfp839,
Cbx1, Thg1l, Cstf2, Cnnm1, Cmc1, Bicdl2, Naa60, Tbc1d12, Pkn3, Cpsf1, Sfxn3, Ryk, Zdhhc21, Ralbp1, Acy3, Heyl, Fbxw9, Sytl1, Marchf6, Hectd1, RT1-Db1, Pard3, Capza1, Pigs, Tmem184b,
Ninl, Xist, Gtf3c4, Sdcbp, Mapk8ip2, Mia3, Gys1, Usp13, Ruvbl2, Septin7, Ctcf, Tmem52b, Epdr1, Rufy4, Fam120a, Lin28a, Abca8a, Npas1, Tpx2, Hoxd9, Fscn1, Gnpda2, Kdm1b, Ssx2ip, Iars1,
Bach2, Sstr5, Plekha5, Cactin, Kalrn, Ndufv1, Sidt2, Rptor, Sirt1, Eya1, Ylpm1, Acp5, Megf8, Tf, Pkp4, Bltp3a, Snrnp70, Vmo1, Arhgef25, Snapc1, Nox4, Ctdsp2, Ptprb, Sirpa, Ormdl2,
Tmem98, Alpk1, Gpr107, Rbm44, Dennd6a, Ap3d1, Polr2e, Alg13, Def6, Prrt4, Golga4, Ppara, Kbtbd2, Kif9, Ccdc25, Neo1, Syne1, Sltm, Abcf1, Krt19, Adamts14, Sgsm2, Lrrc28, Gigyf2, Serpinb7,
Nup37, Parm1, Vps29, Nfia, Trub2, Nbeal2, Arl9, E2f6, Rfx8, Gpatch1, Sobp, Fzd6, Mboat1, Gpcpd1, Itgb3bp, Cytip, Ralgapb, Msx2, Gpatch8, Prima1, Hnmt, Herc3, Gpr153, Sptb, Luc7l3,
Sugp2, Tmem106b, Nmral1, Tkt, Ppat, Kiaa1755, Rsu1, Ccdc170, Metap1d, Hapstr1, Rassf7, Sgcb, Lce1m, Brd4, Srcin1, Lmnb2, Rnf170, Fam216a, Map2k5, Il15, Tecr, Wnk2, Psph, Rttn, Zgrf1,
Tbc1d16, Parp4, Pcnx3, Nhlrc3, Cyb5r3, Epha8, Rbx1, Surf6, Kat2a, Plod2, Hoxc4, Bod1l1, Sipa1, Tspoap1, Slc36a1, Plcb4, Sack1e, Gtf3c5, Lrp6, Hoxb7, Dgkk, Atp5pf, Rbpj, Rbm22, Atosa,
Plp2, Mical2, Eed, Mettl17, Efhc2, Slc38a5, Clptm1, Ilf3, Cep250, Itk, Rcor3, Dbi, Pwp2, Gsdmd, Ttc39b, Mtdh, Anapc7, Atp2c1, Htr3b, Ide, Yme1l1, Pds5a, Gucy1b1, Rbm5, Tubgcp2,
Harbi1, Srsf5, Pdia5, Ntn1, Chmp4c, Tubgcp5, Adamts19, Tbcb, Krt76, Serinc3, Rpl28, Atf2, C1h15orf40, Pfkfb4, Poc1a, Tmc6, Hdac4, Csnk1d, Ifi44, Krt39, Rmnd1, Col18a1, Olfml3, Slc22a17, Cs,
Patl1, Dync1h1, Slc4a3, Mtg2, Atp1a3, Furin, Slc37a4, Atg5, Cep128, Ctps2, Rps23, Macroh2a2, Pygl, Tbx19, Mphosph10, Eya3, Ltbp3, Pdlim7, Cox15, Parva, Ccl28, Plekha8, Fgfr2, Vps26b, Slc16a11,
Stat6, Arpc2, Ncapd3, Mat2b, Zfp646, Tll1, Nipal4, Slc25a34, Nol6, Brd10, Tbc1d8, Spindoc, Unc13a, Aff3, Ip6k2, Fbxl7, Nckap5, Qtgal, Prb3, Hoxa1, Cwh43, Abi3, Iqch, Znfx1, Lcmt1,
Psmd12, Fcho2, Fhip1b, Rbm43, Tmf1, Ctsg, Cd320, Cfh, Amtn, Prpf4, Retsat, Foxo1, Inpp5b, Eif5b, Dbp, Garem1, Dmkn, Slit3, Zfp318, Ptch1, Asph, Zfp407, Pla2g4a, Sftpd, Haus5,
Ptpn23, Pdxdc1, Gtf2i, Cyb561, Lman1l, Fcho1, Fstl4, Zfp296, Btbd17, Gns, Rnf207, Rad51b, Ranbp17, Iars2, Prr12, Amy1, Asl, Lrrc34, Adgrb1, Psmg1, Nle1, Vps26c, Myo15a, Sec24b, Arid4a,
Fam241a, Kifc1, Eif3a, Pgpep1, C1h6orf118, Scaper, Hmgxb4, Yjefn3, Soat1, Noc4l, Kif18a, Zfp512, Zfpl1, Sytl5, Tada1, Tom1l2, Gba3, Ncstn, Ptges3, Cggbp1, Mad2l1, Cd207, Acbd5, Galntl6, Tenm4,
Dhcr24, Tex264, Rbm39, Adipor2, Mrrf, Krt6c, Smarcad1, Nckipsd, Zfp362, Ubp1, Ctif, Meis1, Dlgap4, Piwil2, Elf3, Nectin3, Acox1, Wrap73, Ring1, Abcf3, Zfyve9, Sctr, Sh3pxd2a, Ralgps2, Eif3g,
Eef1g, Afdn, Zfp518b, Dvl1, Dennd2a, Cldn10, Iah1, Arpc1a, Tmem63b, Psma5, Lrrfip2, Cyth4, Ceacam19, Serpinb10, Polr2a, Mrpl1, Atxn7, Gk5, Spink6, Fam120b, Nell2, Ndufaf3, Tcf25, H6pd, Fkbp7,
Cct5, C15h14orf93, Wdfy2, Garin5a, Ulk4, Cdk7, Dpy19l4, Txnl1, Elp5, Aup1, Ldb2, Klk14, Mipep, Dcbld1, Irf4, Kif17, Tnk1, Zfp280c, Cpeb3, Crabp2, Pcsk9, Prickle4, Cyp4x1, Tmprss15, Dennd5b,
Aig1, Mier1, Gpatch2l, Itih3, Kif3c, Cfap61, Tec, Crispld1, Rps6ka1, Plpp2, Arhgap40, Rfx3, Nwd1, Eif4g3, Upf2, Rbm45, Trpa1, Robo1, Lipt2, Zfp277, Prom2, Prkg1, Wwp2, Gpc6, Tbc1d9b,
Arl3, Nup210, Vipr2, Ak9, Krt14, Dap3, Aurka, Smoc2, Trim33, C14h22orf31, Cerk, Enah, Dqx1, Tgfbrap1, Mvp, Hvcn1, Dolpp1, Cpne7, Cdc42bpb, Cmpk1, Slc19a2, Capn12, Zfand6, Asb8, Smagp,
Mill2, Hydin, Mga, Dip2b, Alg5, Slain1, Pkd2l2, Acsl4, Clul1, Aldh3b2, Adam33, Lrp12, Pbxip1, Anxa5, Elp6, Unc45a, Skap1, Rgs4, Ctsf, Dpy19l1, Slc14a1, Il20ra, Tasp1, Vcp, Samd12,
Myo18a, Kdm2a, Spsb2, Mn1, Adam8, Gzmk, Chst9, Cep89, Aspscr1, Clasp2, Ppie, Osm, Stau1, Fhad1, Sf3b3, Crisp3, Nhs, Zfp46, Ccdc38, Pcf11, Gfpt1, Grhl3, Jag1, Psd, Wdr75,
Bmf, Syne3, Atp6v1b1, Ror2, Atp2c2, Abi3bp, Acbd6, Mapkbp1, Cst8, Syt1, Ddx6, Col12a1, Actr6, Cemip2, Trim35, Pcdh7, C15h8orf74, Dnajc4, Krt4, Mkrn1, Tent4b, Cenpl, Mertk, Kdm3b, Pm20d2,
Notch2, Ptprd, Drosha, Setd3, Slc20a1, Hnrnpa3, Abcc4, Sla2, Serinc5, Tox4, Tymp, Ikzf5, Nup88, Med12, Snx2, Csnk2a1, Atpsckmt, Zdhhc13, Nmt2, Pidd1, Osr2, Fbn1, Ankrd12, R3hdm1, Map4k5,
Hgd, Gbe1, Cat, Nae1, Trpt1, Eif4e, Sdk2, Ipo5, Adgre5, Spast, Osbpl3, Ints8, Cfap52, Slx9, Kif13b, Chlsn, Ryr1, Ddx50, Psmc4, Tnn, Cd48, Ppp1r12b, Dnm1l, Sart1, Bcl3,
Slc5a10, Bptf, Wdpcp, Cdkn3, Osbpl8, Chmp2b, Tpp2, Cmtm2b, Rad54l2, Itgb1bp1, Cdon, Tpra1, Ywhaz, Ttc3, Tasor2, Slc6a4, C13h1orf116, Znf780b, Fam107b, Tspan15, Cib2, Kif26a, Ppp1r9a, Mnat1, Dpp8,
Gas5, Rab14, Vav3, Med29, Odad1, Cd163, Ret, Ctu2, Lmbr1l, Ikbip, Myo5a, Klc2, Ndufaf6, Bcorl1, Abca7, Plaur, Lrwd1, Efna1, Lonp1, Prmt7, Iqcb1, Zbtb10, Tmem164, Nup160, Sh3pxd2b,
Atg3, Wnt5a, Kansl2, Ktn1, Cyp11b2, Ca6, Fosb, Cfap57, Ghitm, Hrh3, Zranb3, Oscp1, Katnip, Gbp3, Ppm1b, Phactr2, Echdc2, Rpl4, Cdyl2, Bambi, Naaa, Kdelr1, Foxred1, Dnah1, Akr1e2,
Tasor, Macrod2, Sytl4, Gfod2, Mus81, Celf5, Cdnf, Smg8, Rgn, Vsig10l, C1rl, Dll4, Ash2l, Klhl24, Fbxl6, Anxa6, Wwc3, Tuba1a, Matcap1, Cd109, Rilp, Mynn, Rnf130, Hax1, Fbxw11,
Unc79, Dapk2, Pabpc1, Pnp, Tomm34, Ets2, Ech1, Gdpd2, Mx2, Tecpr1, Capsl, Cyld, Phb2, Ipp, Srp72, Kif3a, Atad5, Bmper, Rasa2, Exosc8, Alox15b, Flcn, Birc6, Caps2, Glt8d1,
Sclt1, Ticrr, Dhx36, Ccdc18, Snx24, Aph1b, Ptprq, Erbb3, Ddx18, Otop2, C15h8orf58, Smtn, Grem1, Camta2, Limch1, Mrpl30, Csf1r, Ptpre, Uqcrq, Fcnb, Taco1, Ube2q2, Stk4, Swap70, Spata13,
Atp2a2, C17h9orf153, Havcr1, Cutc, Mapk8ip3, Samm50, Ablim3, Tbck, Gga2, Copz1, Llgl2, Allc, Lpcat4, Pgam1, Zfp541, Uvrag, Etnk1, Arhgap25, Dynlrb1, Zbtb40, Pcnp, Trim41, Brat1, Senp1, Irf9,
Syk, Ccdc30, Adamts1, Snrnp27, St7l, Zmynd8, Gnl2, Col14a1, Trim28, Gli2, Cep97, Pradc1, Akap8, Tubd1, Mrpl10, Exoc6b, Srp54a, Trim17, Ptk2b, Rab11fip4, Nav3, Bhmt, Tardbp, Myo16, Popdc2,
Trim8, Myo3a, Abcc1, Cpa4, Msantd1, Rap2a, Sppl2a, Pdxp, Ttc5, Polr2h, Pbx4, Trpc1, Sympk, Copa, Trip12, Tnfrsf18, Nrg2, Upf3a, Adamts16, Pxdn, Trpv6, Ulk2, Arhgef40, Iqgap3, Rhov,
Dcaf17, Aspg, C2cd2l, Tmco1, Ccdc28a, Plekhg6, Sptbn1, Rere, Nme3, Zfp207, Sgpl1, Clstn1, Eef2, Nostrin, Lyrm7, Spata20, Kif22, Erich6b, Mcm6, Tnrc6c, Dgcr8, Kmt2b, Pxmp4, Mtcl2, Boc,
Wdhd1, U2surp, Map3k9, Acvr1b, Mrpl9, Saxo4, Lrrc15, Spag9, Sinhcaf, Cd44, Cep126, B4galt7, Dis3l, Akr1c8, Ankrd22, Eps15, Alk, Phldb3, Tg, Arel1, Arhgap23, Clmn, Mis12, Selenoi, Prr13,
Brwd1, Znf48, Itgb1bp2, Fbf1, Crybg2, Sbno1, C5h9orf43, Zmym4, Usp5, Mrpl15, Grk6, Glul, Dglucy, Tsfm, Art1, Ncoa3, Usp24, Orc6, Eif2ak2, Pdlim5, Dnai4, Pkm, Crbn, Acaca, Mrpl21,
Slc25a25, Emg1, Acp1, Slc66a3, Zc3h13, Mark1, Zcchc8, Rpl37a, Hfm1, Dag1, Adgrl4, Zfp213, Arhgef7, Six6os1, Ugt2a3, Vamp2, Trerf1, Apeh, Shq1, Rexo2, Nmrk1, Cops6, Pde4dip, Mgme1, Arfgef2,
Coro1c, Slc26a4, Cdh12, Gmip, Enox2, Pcid2, Prpf3, Ttpal, Rogdi, Scaf11, Ankrd16, Pwp1, Prep, Mkln1, Tatdn3, Rtn2, Itpr3, Golga5, Slc25a1, Coq4, Tfb2m, Galnt14, Sez6l, Wdr64, Ccdc88a,
Zmynd15, Dsg1, Ssb, Anxa3, Cad, Pik3r4, Htt, Ces3a, Bzw2, Psmf1, Zfp157, Vapb, Clpb, Prr14, Xylt1, Hmmr, Mospd3, Farsa, Deup1, Brf1, Myo1c, Napg, Zxdc, Slc38a4, Ebpl,
Plch2, Mcm10, Erlin1, Zfp687, Smoc1, Disp1, Pcnx2, Dmrt1, Msln, Zfp148, Xpnpep1, Pusl1, Bag6, Mgrn1, Magi1, Rnf121, Atg13, Sec61a2, Katnbl1, Vipas39, Clasrp, Pnldc1, Atp10b, Gen1, Zfp800,
Csmd1, Chd1, Rnf31, Tada3, Cnot1, Fcgr3a, Ggt5, Sipa1l1, Kmt2c, Psmg3, Scap, Gan, Cwc15, Renbp, Ubxn1, Msl3, Fbxo41, Ldlr, Crebrf, Evl, Usp6nl, Rac2, Ube2w, Dennd4b, Vwa8,
Angpt1, Bcor, Zfyve16, Usp54, Gda, Sgf29, Sf3b1, Ankrd24, Drc7, Sike1, Arfgap1, Esyt2, Adgrd1, Trpm2, Itfg1, Wdr47, Smpdl3a, Nusap1, Arhgap5, E2f7, Hspg2, Adrm1, Map7, Lemd2, Muc5b,
Cst3, Wwox, Ddost, Pcsk6, Gpbp1l1, Ralgds, Smg1, Txnrd3, Otud6b, B3galt5, Lrrtm4, Ripply3, Snap47, Wscd1, Rbm28, Ybx3, Ppp4r1, Prelid3a, Kmt5c, Safb2, Mre11, Mtf1, Rab3gap2, Itga4, Abo,
Nme9, Serpine1, Slc25a17, Pik3cb, Ctsz, Ldhd, Mmp15, Cenpx, Tbc1d1, Entrep1, Gata3, Cul9, Gbp1, Ncor2, Myo1f, Rps3a, Usp3, Ezr, Pnpla7, Pnpt1, Plekha1, Lyar, Rxrb, Ggh, Orc2,
Uso1, Tut1, Armc3, Slc30a5, Klf7, Prkar2a, Tmem248, Scarb2, Flt3, Dennd4c, Pon3, Trpm7, Pde4c, Armh3, Cfap251, Cr1l, Thoc5, Ppa1, Pxk, C14h7orf57, Lrrc8e, Snrpd1, Sncaip, Slc6a6, Arhgef12,
Sh2d3a, Slc2a4rg, Eif3l, Ctbp2, Blk, Med23, Imp4, Pbx3, Sntg2, Arhgef10, Arsg, Crb3, Tenm3, Rnf19a, Ccnt2, Dgkh, Nkiras1, Proser1, Pitpna, Esco1, Pank2, Ttc17, Frrs1l, Zcwpw1, Tcp11,
Rfc5, Dync1li2, Bdh1, Nipsnap3b, Ulbp1, Bfar, Kpna4, Pvr, Gtf3c6, Mcm3, Osbpl10, Map3k5, Zmat3, Acot8, Tatdn2, Nmd3, Angel1, Nop9, Nebl, Icam5, Zdhhc16, Pah, Fbxo43, Cand2, Sec14l1,
Rassf8, Senp5, Tead4, Matn3, Muc4, Acad9, Micall2, Trip10, Sulf2, Fam111a, Sbf1, Fcrl6, Mboat2, Anxa10, Aasdhppt, Ccdc22, Cask, Sh3kbp1, Spag4, Ccdc61, Tmod4, Lsr, Tmod3, Abi1, Pdlim2,
Spred1, Ino80, Ercc1, Ttc38, Epha2, Tcerg1, Has3, Rhbdf1, Pik3c2b, Kcnq3, Gsdmc, U2af2, Rgs22, Spmip3, Dsn1, Dach1, Kif23, Ppp3cc, Bora, Crnkl1, Samd3, Adamts3, Ankrd42, Adgra1, Atxn3,
Dtna, Ralgapa2, Glyr1, Ddx17, Pole2, Prex2, Rev1, Ctnnbl1, Itgav, Efr3a, Cdc50a, Miga1, Isoc1, Psmd2, Inka1, Bank1, Epb41l4b, Depdc1b, Bltp1, Rab11a, Adap1, Ccdc88b, Slc39a6, Col17a1, Pkd1l2,
Thsd1, Bin1, Pfkfb2, Dhx34, Usp4, Ccne1, Ptbp2, Ccnd1, Irs2, Cxxc4, Crybg3, Hspbp1, Foxj3, Vps13c, Pprc1, Chmp7, Cep120, Golga1, Plb1, Sfswap, Npdc1, Pacsin3, Chl1, Cachd1, Vwce,
Nck2, Tgoln2, Ybey, Susd2, Tex11, Dync2h1, Fam174b, Gpr158, Triobp, Ldlrap1, Efna2, Crtc2, Gemin5, Gpat2, Ddx5, Selenot, Phrf1, Asic3, Pmvk, Rpn1, Ctdspl2, Plce1, Cpz, Akap10, Ces2h,
Diaph3, Brme1, Zdhhc15, Cd72, Mknk2, Slco4a1, Wdr5, Morf4l1, Clu, Pdgfc, Ergic1, Entpd4, Steap2, Aff4, Sema4a, Rapgef5, Ksr2, Mrpl19, Srsf6, Clec10a, Zdhhc3, Tor2a, Pgm2l1, Sucla2, Atg2b,
Smarcd1, Carm1, Dab2ip, Antxr1, Mark4, Ncapg, Rps7, Mov10l1, Ntrk3, Strn, Fnip1, Ppfibp1, Ugdh, Atp23, Ngly1, Il27ra, Mettl23, Ints1, Tmem181, Tbc1d5, Nup107, Ggt1, Dock10, Ccdc191, Utp25,
Sdk1, Stam2, Ensa, Dusp15, Col6a6, Mettl16, Otog, Slc39a10, B2m, Lrmda, Uqcrh, C3h20orf96, Get3, Map4k3, Dcp1a, Dbf4b, Prex1, Prkx, Dnttip1, Maml2, Lmo7, Maz, Cpa6, Ap3s1, Slx4,
Rtn4ip1, Uchl5, Ppid, Cdk5rap3, Dlg4, Slc43a3, Yes1, Fgr, Tnpo3, Arvcf, Zfp707, Snx3, Psme3, Suds3, Colgalt2, Alox15, Decr2, Wee1, Spred2, Optn, Parp2, Tmem242, Puf60, Zbtb17, Tagln3,
Relch, Ncaph, Rbm6, Cbfa2t2, Hdac2, Garem2, Ssbp3, Col11a2, Tmprss11d, Alcam, Syt9, Nup58, Lgr6, Zhx2, Adcy3, Pold2, Tbcd, Vegfb, Cmya5, Dbf4, Setd9-ps1, Nt5dc2, Rpl12, Tbl1x, Gnl1,
Cyp39a1, Otud7b, Lrrc57, Ccz1, Man2b1, Rft1, Galnt18, Ccar1, Tmem33, Snx25, Galnt11, Dph1, Stc2, Postn, Zdhhc5, Necab1, Gsk3b, Hpd, Dpy19l3, Cpt1c, Lama3, Zbtb37, Arhgef6, Chmp5, Bco1,
Mpp7, Dnaja2, Lamb1, Zfp28, Slc4a9, Sptbn5, Hgfac, Plvap, Mzt1, Lpcat2, Kif21a, Cacna1h, Pdcd11, N4bp2l2, Trim54, Amer3, Cdhr3, Wdr19, Brsk1, Arfgef3, Exoc6, Bod1, Gatad2a, Pcyox1l, Mecom,
Sox6, Clns1a, Polr3f, Ywhah, Exoc3l1, Nxf1, C2cd2, Mlph, Ext2, Usp10, Heatr5b, Aldh3b3, Agps, Sec31a, Blmh, N4bp1, Fbln1, Ep400, Rapgef3, Ggct, Il17rb, Trpm8, Kat14, Setd1b, Gpm6b,
Myo5c, Slc15a1, Rplp0, Specc1, Exoc3l4, Cct6a, Plcl1, Slc22a23, Cecr2, Klhl12, Lrig3, Pgghg, Cep43, P4hb, Cbx5, Lmo4, Nek8, Kdm5c, Mtmr7, Samd4a, Mios, Nubpl, Ccdc136, Rhot1, Togaram2,
Rpusd4, Rubcnl, Atp5if1, Fam240a, Sec14l2, Prkaca, Usp46, St6galnac1, Erich1, Prpf4b, Intu, Sec13, Pdcd2l, Cblc, Zc3h18, Ndufs4, Ifi30, Daglb, Krt13, Zfp143, Cfap69, Uaca, Tusc3, Dcx, Hephl1,
Paics, Lcp2, Btbd9, Ckap5, Myom2, Tmem131, Cdc5l, Tor1b, Klrb1a, Ubap1, Hjurp, Armc1, Eif4a2, Mep1a, Tdrd5, Fam174a, Parp8, Cltrn, Kcnk15, Ssbp4, Creb3l2, Plin5, Mrpl46, Mavs, Zdhhc9,
Zfp704, Setd4, Vipr1, Mtrf1l, Ccdc50, Pnkp, Dclre1a, Padi2, Tdrd6, Dalrd3, Cnot7, Rpa3, Dcp2, Papola, Pccb, Prdm11, Cars2, Lrp2, Tmem145, Rit1, Mylk4, Cdcp1, Txndc15, Eef1d, Canx,
Ints10, Emp2, Catspert, Wdr12, Ttc24, Tmc7, Senp7, Slc38a12, Eci1, Pmpca, Dipk1b, Hdac7, Rabl3, Mybpc1, Cdv3, Xylb, Ccn3, Sf1, Serping1, Wnt3a, Aptx, Anapc1, Atp1a1, Depdc1, Ezh2,
Fhip2b, Mpst, B4galnt4, Inpp5k, Zw10, Tnfrsf14, Ocm, Entpd8, Tapbpl, Wbp4, Sfxn5, Map4k2, Rgs14, Pdha1, Tspan13, Atp11b, Apaf1, B4gat1, Lrrc73, Slc38a9, Txndc17, Fgfr4, Gyg1, Gbp4, Myh9,
Phf13, Polr1b, Mapt, Parvg, Dmbt1, Kcp, Heatr6, Gars1, Mdga2, Yap1, Zfp618, Riok2, Stag3, Nop53, Agk, Arhgef39, Plcg2, Acan, Mau2, Scamp4, Dhrs13, Parp3, Stk39, Gfpt2, Fam193a,
Plcb1, Slc12a6, Tas1r1, Dcakd, Tor1aip2, Tmlhe, Fra10ac1, Cct7, Capn11, Rnf123, Rrp7a, Plod1, C7, Cfap100, Nell1, Rbm10, Npm1, Btbd16, Vsx1, Trpv3, Acsf2, Dcdc2a, Usp34, Epha7, Myom3,
Atg4d, Nexmif, Lair1, Cyria, Fgf8, Rundc3a, Cope, Pdk1, Aunip, Il17rd, Tcfl5, Cacna2d3, Ireb2, Gak, Fastkd2, Atg2a, Tmem120a, Ces5a, Snrnp25, Vps33b, Shprh, Spata7, Gabrb3, Plxna1, Pan2,
Rpl36, C2h4orf33, Elp1, Ddx3x, Tex14, Llgl1, Npc1l1, Sdc4, Gsap, Get4, Ptges, Rab37, Ndufb4, Ddn, Glmn, Gng2, Csnk1g1, Slc11a1, Ccdc186, Trappc12, Mrps11, Atp11a, Fhdc1, Ddx27, Zfp652,
Senp6, Ubxn4, Slc12a3, Ska1, Map2, Fam171a1, Lpin1, Ncald, Pdk4, Fst, Wdr41, Gtpbp1, Zbtb21, Lypla2, Efhc1, Slc25a30, Cpvl, Frmd8, Lhfpl6, Arln, Chmp1a, Wdr90, Atrnl1, Tars3, Scml2,
Slc37a1, E4f1, Tfdp2, Ulk1, Tmem59, Nelfb, Trappc9, Exosc3, Uspl1, Ahctf1, Rapgef6, Gorasp1, Mnda, Smurf1, Katna1, Naprt, Prrc1, Xpr1, Brd3, Sycp2l, Sox17, Sephs1, Fzr1, Scfd1, Med1,
Adtrp, Il23a, Nbas, Mak, Nop14, Lamc3, Sars1, Rhoc, Crtc1, Cdc40, Cfap70, Rrm1, Phf20l1, Lama1, Zswim6, Plekhb2, Capn3, Chpf2, Helq, Usb1, Prrc2c, Dock7, Igfbp5, Srrm1, Svil,
Ube2s, Prxl2a, Rrp8, Pip4k2a, Nkapd1, Cops9, Gabra3, Frmd4a, Ift38, Ccn5, Ubl7, Ephx2, Ccdc137, Tmem62, Tmem219, Ptprk, Med25, Pih1d2, Rrm2, Ints4, Crip2, Tbp, Ift52, Myc, Misp3,
Mrpl37, Hrg, C10h17orf75, Lama4, Jmjd1c, Klhl22, Apba2, Nlrp1a, Grep1, Xab2, Bspry, Slc39a9, Dnaaf9, Pam, Mmp25, Jam2, Eps8, Sf3b2, Pdcd4, Ap1b1, Kif21b, Unc13b, Zc3h14, Fhod3, Acox3,
Akap9, Micall1, Cep170, Ltbr, Snai1, Arhgef28, Lars1, Rimklb, Usp7, Focad, Afmid, Prrc2b, Slc4a2, Slc14a2, Zyg11b, Psmd6, Myh10, Rbm18, Zzz3, Igsf9b, Grm1, Ranbp1, Ppp2ca, Kcnn3, Lrrc45,
Nckap5l, Nedd4l, Tacr2, Abhd17b, Lrrc2, Trrap, Smarca2, Tnks2, Txlng, Zfp316, Cdc42, Atp8b3, Alg9, Fam53b, Pax6, Tbr1, Kiaa0586, Ttc22, Slc6a2, Adcy6, Chrdl2, Art3, Hao1, Lgmn, Gpx7,
Baz1a, Fance, Gfm1, Larp4b, Notch4, Rilpl1, Rps6kb2, Wdr82, Psmd13, Nf2, Pigk, Astn1, Sgms1, Pom121, Ccdc57, Miip, Btaf1, Asap3, Plxnb2, Scrn1, Pip5k1a, Sardh, Igsf21, Flt4, Hcst,
Pex14, Krt86, Ganab, Akr1b1, Rnf10, Eno3, Rorb, Ackr1, Wdr48, Arhgap29, Mtmr9, Sat1, Glrx3, Ern1, Ing5, Taf1a, Paox, Atp1b3, Ankrd17, Dynll2, Pip5k1b, Chtf18, Med6, Stard9, Rps6ka4,
Phgr1, Dgki, Rprd2, Hsd17b1, Poll, Gstm4, Ess2, Washc5, Zfp366, Polr3g, Arhgap12, Mast2, Plppr4, Adgrv1, Acap2, Map4k4, Mapk9, Arhgap45, Mta2, Eln, Trabd, Tmem71, Zmynd11, Ciz1, Med17,
Pfas, Spns1, Stk38l, Ppp1r16b, Relb, Dgat2, Vav2, Stim2, Oprm1, Vps37a, Prnd, Gzf1, Nid1, Rad54b, Rai14, C5h8orf34, Kansl3, Atp6v1h, Serac1, Jarid2, Emc7, Toe1, C5h1orf50, Fez2, Anxa2,
Wdr27, Kcnc4, Klrg2, Pbx2, Ivns1abp, Ptbp1, Mfsd8, Zcchc7, Abhd10, Ppip5k2, Plcg1, Nup98, Rnf126, Rbm26, Xxylt1, Sugp1, Fam114a1, Psen2, Clec16a, Uimc1, Ncapd2, Ddx19a, Spats2, Ptpn7, Mier3,
Cdc123, Trim66, Entrep2, Sema3f, Pex13, Magi3, Daam1, Fam114a2, Dbn1, Lgr4, Rad51ap2, Ube2a, Lclat1, Cd82, Zfp74, Smim35, Brd8, Lrrc27, Nelfa, Slc16a3, Wdr83, Akt2, Igsf3, Scaf8, Ift20,
Capns1, Nol3, Spmap2, Celf3, Fgd6, Rnf144a, Ptprf, Slc9c1, Cd7, Rasgef1b, Mtus2, Rgs3, Cyp26b1, Hspb8, Sar1a, Birc3, Hemk1, Zfp386, Atp10a, Cep295, Tom1l1, Nt5c3b, Dhx30, Tmem268, Capn13,
Arl6ip4, Ywhab, Hccs, Cep350, Dtnb, Slc25a39, Elmo1, Airim, Grk2, Ddx39a, Urb1, Sh2d1a, Ddx23, Vax2, C1h16orf54, Itm2c, Obsl1, Cldnd2, Neurl4, Cep72, Slc71a2, Sik3, Ptdss1, Cramp1, Exoc5,
Nop58, Atg7, Tmem126a, Myom1, Fam180a, Eif3b, Ubl5, Adck1, Scrn2, Dtx4, Nos1ap, Clec2d, Szrd1, Ubr1, Dnajc10, Gps2, Acap1, Xpo6, Ogfr, Hmcn1, Adgre1, Pnpla6, Arfgef1, Mfap4, Eif3d,
Ccdc150, Ndufa6, Pola2, Tyro3, Spsb1, Mettl22, Cd28, Rec114, Pfkl, Arhgap4, Ctdp1, Dynlt3, Endod1, Cdk10, Samhd1, Clk4, Tram2, Rapgef1, Baz2b, Igf1r, C5h1orf141, Fancd2, Wdr72, Dap, Jchain,
Lmbrd2, Cltc, Slc1a5, Washc2c, Trap1, Kcnj2, Rpgrip1l, Lat2, Tmem214, Mex3d, Tbl3, Ikbke, Otud5, Rsph1, Mast3, Txndc16, Phka1, Traf3, Arhgdia, Tuft1, Mib2, Mideas, Ptpn13, Cdk6, Srp9,
Scrib, Oxa1l, Mlf1, Kcnab3, Smim11, Morn5, Hsf2, Sp140, Vps53, Skap2, Lgi3, Mlh1, Ewsr1, Creld1, Tmx3, Kif16b, Sox5, Sack1a, Tktl1, Usp38, C18h5orf63, Rps20, Abcc5, Kif11, Mast4,
Psmc1, Vdr, Ppfia1, Slc35d1, Rabgap1l, Anpep, Cep131, Stab1, Ttc28, Zfp142, Slc6a17, Meaf6, Camk2g, Tmie, Sesn2, Smc3, Vps39, Ocrl, Ppp2cb, Galnt10, Nox1, Dusp22, Atg16l2, Slc39a4, Tmem269,
Tubgcp3, B3galnt2, Obscn, Zfp420, Krt23, Creb3, Sh3tc1, Daam2, Lrp1, Arid1b, Chrd, Rcn1, Crmp1, Celsr3, Zmynd12, Gabrr2, Cdh23, Cttn, Erc1, Stt3b, Prpf40a, Capn2, Sapcd2, Togaram1, Serpine2,
Marco, Napepld, Etl4, Xcl1, Heatr1, Septin6, Ncoa4, Akap1, Wfs1, Kcnk3, Eif1, Rex1bd, Pld1, Tmem116, Tamm41, Rfx7, Slc29a2, Tjp3, Cpo, Dnah2, Pax5, Ipo8, Ceacam15, Klhl28, Cercam,
Cntnap2, Lrch1, Ptprc, Fam162a, Rreb1, Ripor2, Csnk1a1, Sgip1, Srpk1, Muc1, Ascl2, Fkbp8, Rps24, Slc67a2, Itga11, Exosc5, Anapc5, Poli, Copg1, Mob3a, Cux1, Vapa, Shkbp1, Tox, Agtpbp1,
Swi5, Evc, Herc1, Golga3, Rap1gap2, Ces4a, Usp8, Oxr1, Tmed6, Bmal1, Ehd4, Rtn4, Catsperq, Ndst1, Prdm15, Gpsm3, Pcyox1, Patz1, Lipc, Plekhg4, Rarb, Gmppb, Thbs2, Chd7, Ddx49,
Xrn1, Bmpr2, Cped1, Asmtl, Kcmf1, Usp15, Dtx3l, Fancb, Trim37, Zfp683, Odf2, Parp16, Gins3, Fndc1, Gpx4, Gnrhr, Heatr3, Tmtc2, Prkab1, Ecsit, Tdrd12, Slco1c1, Pex6, Thoc1, Nrde2,
Khdrbs1, Agxt, Ppp2r5e, Tbce, Rasef, Mcm5, Tom1, Ebf4, Igfbp3, Fech, Lmntd2, Helt, Duox1, Pomt2, Tuba1b, Kdm4c, Rtca, Thap1, Tmem54, Srfbp1, Gdap2, Ik, Mrps9, Crip1, Mlycd,
Prrx2, Mmp28, Ankrd26, Cgas, Vps72, Zfp326, Spty2d1, Mipol1, Cirsr, Nat10, Slc27a6, Tarbp2, Sorcs2, Ifi44l, Rrp36, Gpr137b, Hdx, E2f2, Mapre2, Rusf1, Zyx, Cenatac, Adamtsl5, Acp3, Frs3,
Mcm2, Mapk1, Dnah17, Duoxa1, Fau, Tubal3, Nudt22, Rmnd5a, Ddx1, Baz1b, Myo1e, Srcap, Helz, Ints6, Crebl2, Upk3a

Shown not to apply (1):
- Fanca : no association, ISO PMID:21543111

Identifier: DOID:4362
Synonyms: cancer of cervix; cancer of the cervix; cancer of the uterine cervix; cervix cancer; cervix cancers; cervix uteri cancer
Parent terms: is a uterine cancer; is a Uterine Cervical Neoplasms
Child terms with annotated genes: cervix carcinoma (45)
